microRNA set: SMPD1
Species: Homo sapiens
Database: miEAA, NPInter precursor

microRNAs (2):
hsa-mir-206, hsa-mir-122
